GO term: regulation of starch catabolic process
Species: Arabidopsis thaliana
Database: Gene Ontology annotations
Description: Any process that modulates the frequency, rate or extent of starch catabolic process.
Identifier: GO:2000881
Synonyms: regulation of starch breakdown; regulation of starch catabolism; regulation of starch degradation
Parent terms: is a regulation of carbohydrate catabolic process; is a regulation of starch metabolic process
Regulates: regulates starch catabolic process
Child terms with annotated genes: negative regulation of starch catabolic process (1)
Aspect: biological process
Evidence codes: IMP mutant phenotype

Genes annotated directly (1):
- AT1G42430 (inactive purple acid phosphatase-like protein): acts upstream of or within, IMP PMID:27207856

Further genes annotated to more specific terms (1):
IDD14
